Organism: Caenorhabditis elegans
Source: WormEnrichr library GO Biological Process AutoRIF Predicted zscore
Set type: genes predicted for the term from their co-expression with genes already linked to it

Genes (200):
igcm-1, T28D6.4, spv-1, F46H5.4, agr-1, dep-1, ctbp-1, dex-1, pac-1, che-3, rrc-1, alg-1, ttbk-7, aex-3, sup-37, F07A5.4, apl-1, lrch-1, syg-2, frm-3, fln-2, toe-4, ZK287.1, sem-4, ceh-20,
apa-2, madd-2, plx-2, daf-3, jnk-1, kpc-1, egl-44, lin-59, Y97E10AR.1, lin-14, fmi-1, ajm-1, dgn-1, unc-6, unc-44, F14B8.5, aat-3, W06H8.6, uig-1, hlh-30, cpna-5, bam-2, cdh-1, inx-1, tmc-2,
C29H12.6, ten-1, T14B1.1, ebax-1, sax-3, sup-12, egl-30, zfp-1, syd-9, unc-70, syd-1, F47G4.4, clc-8, rpm-1, ttx-1, chd-7, unc-1, gpb-1, efn-2, nab-1, mapk-15, Y43F8C.3, acy-1, sdn-1, jmjd-3.1,
egl-19, syd-2, miz-1, fmil-1, F53B3.5, toca-1, C05E11.3, ddr-1, lin-17, dpy-21, ncam-1, Y67D8C.9, dip-2, ptp-3, grk-1, dys-1, zag-1, hif-1, K09F5.6, tln-1, zfh-2, nlr-1, attf-4, F43B10.1, unc-41,
jac-1, rig-3, unc-73, dlg-1, set-19, K05F1.6, unc-33, pros-1, slo-1, clc-6, ttyh-1, F33G12.6, atgp-1, myrf-2, unc-83, F28E10.1, chts-1, mig-10, klc-2, unc-36, F25F8.1, nhr-3, ldb-1, snf-1, cbp-1,
tol-1, tag-278, zoo-1, F11D5.1, Y73F8A.5, lron-11, C35E7.4, C11E4.6, F57A8.1, ddr-2, acy-3, frm-5.1, mig-15, unc-115, crb-1, cfi-1, F10G8.8, ptrn-1, afd-1, rgs-6, Y64G10A.7, magu-2, F26F12.3, lgl-1, F38B6.6,
hlb-1, gid-2, F42C5.9, ephx-1, T13H5.1, pha-4, exc-7, F54E4.3, grdn-1, nrx-1, rig-1, syg-1, ltd-1, shn-1, unc-53, daf-19, R03H10.2, ceh-6, jph-1, F52G3.1, vab-3, ftt-2, W03G11.4, rsf-1, ncx-3,
let-526, dsh-1, sad-1, max-1, unc-5, B0198.3, lad-2, scd-1, Y39G10AR.11, asd-2, C02B10.3, bug-1, sma-9, gogo-1, din-1, kin-29, hst-3.2, unc-2, C06B8.7, ptp-1, mig-38, spc-1, mab-20, magi-1, cdh-9

Gene set: cell morphogenesis (GO:0000902)
